# CMG complex

Organism: Mus musculus
Source: Gene Ontology annotations
Aspect: cellular component
Evidence codes: IBA biological aspect of ancestor; IEA electronic annotation; ISO sequence orthology; ISS sequence or structural similarity

A protein complex that contains the GINS complex, Cdc45p, and the heterohexameric MCM complex, and that is involved in unwinding DNA during replication.

Genes annotated directly (2):
- Cdc45 (cell division cycle 45): part of, IEA; ISO
- Gins1 (GINS complex subunit 1): part of, ISS; IBA; IEA; ISO

Genes annotated directly: part of, ISS; IEA; ISO (9):
Gins2 Gins3 Gins4 Mcm2 Mcm3 Mcm4 Mcm5 Mcm6 Mcm7

Identifier: GO:0071162
Synonyms: unwindosome
Parent terms: is a DNA replication preinitiation complex; part of nuclear chromosome
